Trichophyton verrucosum HKI 0517: curated Gene Ontology annotations
Source: UniProt-GOA
Evidence codes: ISS sequence or structural similarity

endoplasmic reticulum membrane (cellular component, GO:0005789)
- SEC11 (Signal peptidase complex catalytic subunit SEC11): located in, ISS

extracellular region (cellular component, GO:0005576)
- ECM14 (Inactive metallocarboxypeptidase ECM14): located in, ISS

vacuolar membrane (cellular component, GO:0005774)
- TRV_03357 (Vacuolar membrane protease): located in, ISS

vacuole (cellular component, GO:0005773)
- ECM14: located in, ISS

15-cis-phytoene synthase activity (molecular function, GO:0046905)
- TRV_03236 (Bifunctional lycopene cyclase/phytoene synthase): enables, ISS

cysteine-type deubiquitinase activity (molecular function, GO:0004843)
- TRV_01651 (ubiquitinyl hydrolase 1): enables, ISS

lycopene beta cyclase activity (molecular function, GO:0045436)
- TRV_03236: enables, ISS

metallocarboxypeptidase activity (molecular function, GO:0004181)
- ECM14: NOT enables, ISS

signal peptidase activity (molecular function, GO:0009003)
- SEC11: enables, ISS

tryptophan dimethylallyltransferase activity (molecular function, GO:0050364)
- dmaW (Tryptophan dimethylallyltransferase): enables, ISS

ubiquitin-protein transferase activity (molecular function, GO:0004842)
- TRV_04341 (E3 ubiquitin-protein ligase): enables, ISS

carbon catabolite repression of transcription (biological process, GO:0045013)
- TRV_01651: involved in, ISS
- TRV_01232 (Anaphase-promoting complex subunit 4-like WD40 domain-containing protein): involved in, ISS

protein transport to vacuole involved in ubiquitin-dependent protein catabolic process via the multivesicular body sorting pathway (biological process, GO:0043328)
- TRV_04341: involved in, ISS

protein ubiquitination (biological process, GO:0016567)
- TRV_04341: involved in, ISS

regulation of protein ubiquitination (biological process, GO:0031396)
- TRV_00945 (Arrestin C-terminal-like domain-containing protein): involved in, ISS

ubiquitin-dependent protein catabolic process (biological process, GO:0006511)
- TRV_01651: involved in, ISS
